Organism: Homo sapiens
Source: ChEA3 tissue library, endocrine glands
Content: genes co-expressed with the factor in samples of this tissue

Co-expressed genes (300):
KNL1, RP11-694O4.1, CFAP251, PRRG3, AC000367.1, BUB1B, FGF23, APOOL, KCNJ15, MARCHF6, BUB3P1, PDCD4, KAT7, AC005086.2, DIS3L, BTN3A2, GMFB, UBTFL11, SEPTIN12, MOGAT3, RPL23AP15, AC073055.2, CHMP4B, PLD5, NCALD,
SCGB2A2, RPS11P6, KLRK1, RP11-680E19.1, LYPD4, SCN11A, ZNF302, RP11-43P5.1, STK31, PCDHGA10, RBFOX3, HMGN1P14, EEF1A1P31, KCNJ2, HEPACAM, MYADML, CYP2C19, AC006509.7, ESRRB, RASGEF1B, RP11-217O12.1, SPATA4, SCYL3, SINHCAFP3, BUB1,
SLC25A48, HNF4A, LMOD3, RP11-113I24.1, B3GAT2, RP11-762H8.2, DDX4, AC008686.1, RP3-499B10.3, RP1-34L19.1, GPR83, IL10, AC009302.2, TCL1B, WIPF3, ZNF26, RNF122, PDGFA, CACNG2, DNAH3, NOG, LLNLF-187D8.1, ARHGEF26, RPSAP48, ST8SIA1,
CNKSR2, LPAR4, AC115617.2, ZNF688, RP11-592N21.1, SLC3A1, AL360294.1, DNAJB5P1, APELA, LCMT2, UBE2N, RP5-890O15.3, RPS6P21, MYOG, FZD7, LRRC4C, TNFSF13B, LPAR3, EFNA5, AL353898.1, GPR85, MIXL1, CACNA1A, RP11-492D6.3, USP8,
SLC2A4, RPS4XP9, FAM124A, ONECUT3, RPGRIP1, BMPR1B, RBM20, DPP6, CYLC2, RPL6P25, ITPRIPL1, RP11-324H7.1, PHACTR1, RPS24P13, KCNMB1, TPM4P1, CLDN11, TBX6, VRK3, UBTFL9, RP11-349N19.2, ADAMTS4, CPEB1, BACH2, TEX11,
RBM22P2, RP13-93L13.2, PLEKHA3, KCNH6, CCDC27, BTBD7P1, CELF4, MAST4, RP11-38O23.4, RPS6KA6, GRM3, GPM6A, CTSLP2, RP11-722G7.1, RP11-484L7.1, NR6A1, SPATA22, IL1RAPL1, LIPH, CHST5, ZBTB8A, VENTX, C10orf67, RP11-257K9.8, TTC17,
ATAD3C, RPL12P13, GRIN2A, GJD2, GPR35, SPIB, SYCE2, PLAG1, HS3ST1, SENP7, ZNG1E, HTATSF1P1, NOX4, RNF168, YWHAQP5, RPSAP29, SUSD5, LPIN3, DPPA3, LINC03042, RP11-290O12.1, GDPGP1, MAFF, HS3ST3B1, SRGAP1,
GFOD1, RP11-462B18.1, FBXO27, RP11-312J18.5, RP11-111M22.2, CARMIL1, GRIN3B, CNDP1, EYA1, ARID5B, RP1-27O5.3, ARHGAP42P5, TAT, DNMT3A, RPS6KL1, KCNJ3, PRR16, MORN3, SLC7A14, DAW1, MTND4P6, RP11-566K19.12, RP11-617J18.1, MTHFD2P1, FGF8,
PPM1K, RP11-473P24.2, H2AC1, CPAP, HYAL4, NEUROD2, RP11-44M6.3, ANKS1B, CCDC158, C3orf70, MAEL, TLCD3B, SCIN, PKP2, PAX5, CD47, SP110, IL5RA, AURKB, MACC1, RP11-254G11.1, CADM2, MARCKSL1P2, SLC25A21, LAMB4,
GALR1, MSR1, CDIN1, MYO16, LIN52, PCDHB1, AK9, NKX3-1, ZIM3, HORMAD1, RP11-360D2.2, SV2C, TADA2A, AC111200.2, HENMT1, BPNT1, KHDC3L, GP2, RP1-89D4.1, RP11-692N5.2, COX6B2, MND1, OR8S1, UPB1, STMP1,
CFAP157, AC109829.2, BNIP3P28, RP5-1198O20.5, SMIM31, CCDC170, MYO15A, SLA2, TTC39C, DNAJC28, GS1-21A4.2, THRB, DAZL, TUBB8, DPPA4, PRRT2, NTNG1, ZNF426, RP11-350G24.2, GTF2H5, CTD-2651B20.5, DNAJC5G, SLITRK2, PTGIR, PRAME,
CCR6, LRRC37A, AIPL1, CDH19, RHOXF2B, LIN28A, RP11-849F2.10, POU5F1, UBE2D4, CD300E, TCL1A, CTD-2521M24.4, TERB1, SPEF2, NPFFR1, RP11-354K4.1, AF121897.4, STK33P1, GBP1P1, RP11-290L7.5, TPH1, ANP32BP3, SENP2, KLLN, CNBD2

Transcription factor: HIF3A (hypoxia inducible factor 3 subunit alpha)
